# template-free RNA nucleotidyltransferase (GO:0098680)

Organism: Homo sapiens
Source: miEAA, GO Annotations indirect mature

microRNAs (33):
hsa-miR-1266-5p, hsa-miR-3682-3p, hsa-miR-532-5p, hsa-miR-3161, hsa-miR-4758-3p, hsa-miR-6088, hsa-miR-4712-3p, hsa-miR-1226-3p, hsa-miR-1255b-5p, hsa-miR-143-3p, hsa-miR-4323, hsa-miR-1255a, hsa-miR-6740-3p, hsa-miR-193b-3p, hsa-miR-7112-3p, hsa-miR-512-5p, hsa-miR-346, hsa-miR-422a, hsa-miR-6760-3p, hsa-miR-3064-5p, hsa-miR-4770, hsa-miR-4733-3p, hsa-miR-3605-5p, hsa-miR-3620-3p, hsa-miR-197-3p,
hsa-miR-335-5p, hsa-miR-6776-3p, hsa-miR-498-5p, hsa-miR-181a-5p, hsa-miR-1182, hsa-miR-206, hsa-miR-1207-5p, hsa-miR-138-5p
